# F-box domain binding

Organism: Sus scrofa
Source: Gene Ontology annotations
Aspect: molecular function
Evidence codes: IEA electronic annotation

Binding to an F-box domain of a protein.

Genes annotated directly (2):
- SKP1 (S-phase kinase associated protein 1): enables, IEA
- STYX (serine/threonine/tyrosine interacting protein): enables, IEA

Identifier: GO:1990444
Parent terms: is a protein domain specific binding
